negative regulation of protein catabolic process (GO:0042177)
Rattus norvegicus, miEAA, GO Annotations indirect mature

microRNAs (5):
- rno-miR-132-3p
- rno-miR-139-5p
- rno-miR-146a-5p
- rno-miR-21-5p
- rno-miR-29a-3p
